GO term: Rad17 RFC-like complex
Species: Mus musculus
Database: Gene Ontology annotations
Description: A pentameric protein complex related to replication factor C, which loads a trimeric complex of checkpoint proteins (known as the checkpoint clamp or 9-1-1 complex) onto DNA at damage sites; functions in DNA damage cell cycle checkpoints. In Schizosaccharomyces pombe the subunits are known as Rad17, Rfc2, Rfc3, Rfc4, and Rfc5, while in Saccharomyces cerevisiae the subunits are known as Rad24p, Rfc2p, Rfc3p, Rfc4p, and Rfc5p.
Identifier: GO:0031389
Synonyms: Rad17-RFC; Rad17-RLC; Rad24p RFC-like complex; RFC (Rad17)
Parent terms: is a protein-containing complex; part of chromosome
Aspect: cellular component
Evidence codes: IBA biological aspect of ancestor; IEA electronic annotation; ISO sequence orthology

Genes annotated directly (1):
- Rad17 (RAD17 checkpoint clamp loader component): part of, IEA; IBA; ISO

Genes annotated directly: part of, IEA; ISO (4):
- Rfc2 (replication factor C (activator 1) 2)
- Rfc5 (replication factor C (activator 1) 5)
- Rfc4 (replication factor C (activator 1) 4)
- Rfc3 (replication factor C (activator 1) 3)
